AT2G20400
Arabidopsis thaliana, AGRIS AtRegNet

Confirmed direct targets, activated, PMID 26872838 (1):
- PLA2-GAMMA (Phospholipase A2 family protein)
